RNA methyltransferase activity
Xenopus laevis, Gene Ontology annotations

Catalysis of the transfer of a methyl group from a donor to a nucleoside residue in an RNA molecule.

Identifier: GO:0008173
Parent terms: is a methyltransferase activity; is a catalytic activity, acting on RNA
Child terms with annotated genes: methyltransferase cap1 activity (2); mRNA methyltransferase activity (9); tRNA methyltransferase activity (21); rRNA methyltransferase activity (10); RNA 2'-O-methyltransferase activity (4); snRNA methyltransferase activity (1); methyltransferase cap2 activity (1)
Aspect: molecular function
Evidence codes: IEA electronic annotation; ISS sequence or structural similarity

Genes annotated directly (1):
- bcdin3d.L (BCDIN3 domain containing RNA methyltransfease L homeolog): enables, ISS

Genes annotated directly: enables, IEA (17):
mrm3.L mepce.L trmt2a.S trmt2a.L nsun6.L henmt1.L cmtr1.S mrm3.S cmtr1.L nop2.L cmtr2.L nsun4.S thumpd2.L nsun2.S nsun5.L thumpd3.L nsun4.L

Further genes annotated to more specific terms (33):
- alkbh8.S (alkB homolog 8, tRNA methyltransferase S homeolog)
- bud23.L (BUD23, rRNA methyltransferase and ribosome maturation factor L homeolog)
- dimt1.L (DIM1 rRNA methyltransferase and ribosome maturation factor L homeolog)
- emg1.L (EMG1 N1-specific pseudouridine methyltransferase L homeolog)
- emg1.S (EMG1 N1-specific pseudouridine methyltransferase S homeolog)
- fbl.S (fibrillarin S homeolog)
- ftsj3.L (FtsJ RNA methyltransferase homolog 3 L homeolog)
- kiaa1456l.L (kiaa1456 like L homeolog)
- mettl1.L (methyltransferase 1, tRNA methylguanosine L homeolog)
- mettl14.L (methyltransferase 14, N6-adenosine-methyltransferase non-catalytic subunit L homeolog)
- mettl16.L (methyltransferase 16, RNA N6-adenosine L homeolog)
- mettl25b.L (methyltransferase like 25B L homeolog)
- mettl3.L (methyltransferase 3, N6-adenosine-methyltransferase complex catalytic subunit L homeolog)
- mettl6.L (methyltransferase 6, tRNA N3-cytidine L homeolog)
- mettl6.S (methyltransferase 6, tRNA N3-cytidine S homeolog)
- pcif1.L (phosphorylated CTD interacting factor 1 L homeolog)
- pcif1.S (phosphorylated CTD interacting factor 1 S homeolog)
- rnmt.L (RNA (guanine-7-) methyltransferase L homeolog)
- tfb1m.L (transcription factor B1, mitochondrial L homeolog)
- trmt1.L (tRNA methyltransferase 1 L homeolog)
- trmt1.S (tRNA methyltransferase 1 S homeolog)
- trmt10a.L (tRNA methyltransferase 10A L homeolog)
- trmt10b.S (tRNA methyltransferase 10B S homeolog)
- trmt10c.L (tRNA methyltransferase 10C, mitochondrial RNase P subunit L homeolog)
- trmt10c.S (tRNA methyltransferase 10C, mitochondrial RNase P subunit S homeolog)
- trmt1l.S (tRNA methyltransferase 1 like S homeolog)
- trmt44.L (tRNA methyltransferase 44 homolog L homeolog)
- trmt5.L (tRNA methyltransferase 5 L homeolog)
- trmt61a.L (tRNA methyltransferase 61A L homeolog)
- trmt61b.L (tRNA methyltransferase 61B L homeolog)
- trmt9b.L (tRNA methyltransferase 9B (putative) L homeolog)
- trmt9b.S (tRNA methyltransferase 9B (putative) S homeolog)
- zcchc4.S (zinc finger CCHC-type containing 4 S homeolog)
